Organism: Homo sapiens
Source: miEAA, GO Annotations indirect mature

microRNAs (239):
hsa-let-7a-3p, hsa-let-7a-5p, hsa-let-7b-3p, hsa-let-7b-5p, hsa-let-7d-5p, hsa-let-7e-5p, hsa-let-7f-1-3p, hsa-let-7f-2-3p, hsa-miR-1-3p, hsa-miR-101-3p, hsa-miR-106a-5p, hsa-miR-106b-5p, hsa-miR-1178-3p, hsa-miR-1185-1-3p, hsa-miR-1185-2-3p, hsa-miR-1197, hsa-miR-1199-5p, hsa-miR-1206, hsa-miR-122-5p, hsa-miR-1227-5p, hsa-miR-1229-3p, hsa-miR-124-3p, hsa-miR-1247-3p, hsa-miR-126-5p, hsa-miR-127-5p,
hsa-miR-128-1-5p, hsa-miR-128-2-5p, hsa-miR-128-3p, hsa-miR-129-5p, hsa-miR-1298-5p, hsa-miR-1304-3p, hsa-miR-1307-3p, hsa-miR-143-5p, hsa-miR-148b-3p, hsa-miR-153-5p, hsa-miR-155-5p, hsa-miR-15b-5p, hsa-miR-16-5p, hsa-miR-17-5p, hsa-miR-1825, hsa-miR-1827, hsa-miR-186-5p, hsa-miR-1908-5p, hsa-miR-192-5p, hsa-miR-195-3p, hsa-miR-196a-5p, hsa-miR-1972, hsa-miR-19a-5p, hsa-miR-19b-1-5p, hsa-miR-19b-2-5p,
hsa-miR-20a-5p, hsa-miR-20b-5p, hsa-miR-215-3p, hsa-miR-215-5p, hsa-miR-216a-3p, hsa-miR-217-5p, hsa-miR-218-5p, hsa-miR-219b-3p, hsa-miR-221-3p, hsa-miR-221-5p, hsa-miR-222-3p, hsa-miR-2276-3p, hsa-miR-24-3p, hsa-miR-25-3p, hsa-miR-25-5p, hsa-miR-26b-5p, hsa-miR-29a-3p, hsa-miR-29b-3p, hsa-miR-29c-3p, hsa-miR-300, hsa-miR-302f, hsa-miR-30a-5p, hsa-miR-30c-5p, hsa-miR-3135b, hsa-miR-3141,
hsa-miR-3156-3p, hsa-miR-3194-3p, hsa-miR-32-5p, hsa-miR-326, hsa-miR-330-5p, hsa-miR-335-5p, hsa-miR-33a-5p, hsa-miR-340-3p, hsa-miR-342-3p, hsa-miR-34a-5p, hsa-miR-3609, hsa-miR-3613-3p, hsa-miR-3652, hsa-miR-3681-3p, hsa-miR-371a-5p, hsa-miR-371b-5p, hsa-miR-372-5p, hsa-miR-373-5p, hsa-miR-377-3p, hsa-miR-381-3p, hsa-miR-3919, hsa-miR-3921, hsa-miR-3934-3p, hsa-miR-3939, hsa-miR-3940-5p,
hsa-miR-3973, hsa-miR-412-3p, hsa-miR-4260, hsa-miR-4264, hsa-miR-4284, hsa-miR-4301, hsa-miR-4303, hsa-miR-4328, hsa-miR-4418, hsa-miR-4430, hsa-miR-4466, hsa-miR-4468, hsa-miR-4490, hsa-miR-4494, hsa-miR-4499, hsa-miR-449a, hsa-miR-4507, hsa-miR-450a-2-3p, hsa-miR-4513, hsa-miR-4638-5p, hsa-miR-4639-3p, hsa-miR-4643, hsa-miR-4649-3p, hsa-miR-4650-5p, hsa-miR-4653-5p,
hsa-miR-4666a-3p, hsa-miR-4685-5p, hsa-miR-4690-5p, hsa-miR-4691-5p, hsa-miR-4704-3p, hsa-miR-4711-5p, hsa-miR-4722-5p, hsa-miR-4725-5p, hsa-miR-4733-3p, hsa-miR-4742-3p, hsa-miR-4749-3p, hsa-miR-4750-3p, hsa-miR-4756-3p, hsa-miR-4761-5p, hsa-miR-4768-3p, hsa-miR-4774-5p, hsa-miR-4789-5p, hsa-miR-4793-5p, hsa-miR-4794, hsa-miR-4796-3p, hsa-miR-4797-3p, hsa-miR-483-3p, hsa-miR-484, hsa-miR-494-3p, hsa-miR-497-3p,
hsa-miR-499b-5p, hsa-miR-500b-3p, hsa-miR-504-3p, hsa-miR-5087, hsa-miR-5089-5p, hsa-miR-509-3-5p, hsa-miR-509-5p, hsa-miR-5090, hsa-miR-510-3p, hsa-miR-5193, hsa-miR-519d-3p, hsa-miR-520g-3p, hsa-miR-520h, hsa-miR-526b-3p, hsa-miR-532-3p, hsa-miR-544a, hsa-miR-548ah-5p, hsa-miR-548c-3p, hsa-miR-556-3p, hsa-miR-5572, hsa-miR-5589-3p, hsa-miR-561-5p, hsa-miR-5691, hsa-miR-5698, hsa-miR-5700,
hsa-miR-582-5p, hsa-miR-593-5p, hsa-miR-603, hsa-miR-605-3p, hsa-miR-615-3p, hsa-miR-616-5p, hsa-miR-627-3p, hsa-miR-6499-3p, hsa-miR-6504-3p, hsa-miR-6512-3p, hsa-miR-660-3p, hsa-miR-663a, hsa-miR-664a-5p, hsa-miR-6720-5p, hsa-miR-6736-3p, hsa-miR-6740-5p, hsa-miR-6741-3p, hsa-miR-675-5p, hsa-miR-6751-3p, hsa-miR-6753-5p, hsa-miR-6760-3p, hsa-miR-6762-5p, hsa-miR-6771-3p, hsa-miR-6775-5p, hsa-miR-6776-5p,
hsa-miR-6778-3p, hsa-miR-6780a-3p, hsa-miR-6787-5p, hsa-miR-6788-3p, hsa-miR-6792-3p, hsa-miR-6794-3p, hsa-miR-6805-3p, hsa-miR-6807-3p, hsa-miR-6808-5p, hsa-miR-6819-3p, hsa-miR-6827-3p, hsa-miR-6837-5p, hsa-miR-6845-5p, hsa-miR-6849-3p, hsa-miR-6855-3p, hsa-miR-6861-5p, hsa-miR-6877-3p, hsa-miR-6879-3p, hsa-miR-6890-3p, hsa-miR-6892-3p, hsa-miR-6893-5p, hsa-miR-7-5p, hsa-miR-744-5p, hsa-miR-766-3p, hsa-miR-767-5p,
hsa-miR-8055, hsa-miR-8064, hsa-miR-8069, hsa-miR-8070, hsa-miR-8073, hsa-miR-8083, hsa-miR-8485, hsa-miR-9-5p, hsa-miR-93-5p, hsa-miR-935, hsa-miR-940, hsa-miR-941, hsa-miR-944, hsa-miR-98-3p

microRNA set: cornified envelope (GO:0001533)
